Organism: Homo sapiens
Source: GTRD 20.06 (part 4 of 6)
Method: at least one ChIP-seq meta-cluster of the factor in the promoter, -1000 to +100 bp from the transcription start site

Bound genes, continued:
MED10, SPOUT1, KBTBD11, SNORA70C, RNF139, ENSG00000260669, CCDC192, TMEM72-AS1, DRC7, ANKRD29, CCN3, RAB35, PSME1, LY75-CD302, CYP26C1, CRLF1, ENSG00000264538, EPC1, IFT38, ENSG00000267147, RAB11FIP5, ZNF71, CD164, ATP5F1C, MTF2,
MZT2B, LINC02674, SCMH1-DT, AL450344.3, ADIPOR1, ITGA1, SEL1L3, KIF2C, RNPS1, PIH1D2, TMOD2, RNF157-AS1, MTG1, PEX39, PMP22, CFAP157, DHODH, LINC01215, NRDC, PRKY, RMRP, TSSC4, Telomerase-vert, ROCK1P1, USH1C,
MAPKBP1, CXCL2, COMMD3, VAMP5, AGK, RNF138, GPR137B, MIR4787, MTCP1, EPHB6, FNTA, RNF40, TCP11L2, ENSG00000253133, ELOVL1, MTMR7, SIM2, H1-3, MKI67, ZNF334, CNIH4, LINC03143, COL22A1, FZR1, SPAG16,
ZFTA, RNF26, PGM2, WHR1, FUT9, YIPF5, CRTAP, PTPN23-DT, TMEM25, NCEH1, KCNMB3, GON7, FAM167A, SEPTIN9, LOC107985101, NEUROG3, BANF2, ENSG00000260101, RYK, EPN3, POFUT2, DAPK3, OTUD1, PPARGC1A, CA8,
ENSG00000230910, PHOSPHO1, LINC02709, ECPAS, EXOC5, PMAIP1, FAM117A, ITM2A, MOG, NUP107, QDPR, RRM2B, CYRIA, FIS1, ENSG00000235988, LOC124902280, RILP, EIF2B1, MAOB, OAS3, ENSG00000280440, PUDP, ACTN4, ENSG00000206549, RPH3AL,
BASP1, ENSG00000228956, USP18, CES2, ATG7, CD163L1, NDUFV2-AS1, NTNG1, ZNF587B, ENSG00000267001, POLDIP2, LGALSL, ENSG00000232065, CPQ, TMEM130, C2orf42, ENSG00000245904, LOC124904795, ITPKB-IT1, ENSG00000232044, PHYHIP, P4HA3-AS1, PRKRA, FBXO9, DBI,
MYCBP, GAS2L3, HOXA9, ENSG00000272068, AC004522.3, KCNK9, VDAC2, ENSG00000242151, CDC42EP2, SYN1, GLUL, AL136307.1, AP001062.2, NOG, RBMS1, KMT2A, ENSG00000274798, ZNF44, AL121761.1, CDX4, TTL, RANBP17, RIPOR1, CYSTM1, FOXJ2,
LAPTM4A, NDUFA1, SPECC1, SEC61A1, LINC02532, MEGF11, CLUHP3, ATXN1L, LIG4, TARDBP, CTH, ADGRG1, GALNS, SNORA21, ZNF674-AS1, ENSG00000253653, PPARG, RIDA, USP54, ITM2B, LINC01607, ENSG00000214077, ENSG00000249738, PCGF2, RASSF1-AS1,
TMEM151B, RTL8A, SLC44A3, SLC12A1, PHIP, SUGP1, ENSG00000256206, FTH1P9, CT62, PIN1, NAIF1, AP000911.1, COA7, RERE, SUCLG1, DUS4L, PCP4L1, KLK7, WFDC8, PANK4, NCAPG2, SLCO2A1, CSAD, ENSG00000246323, RENBP,
ZDHHC8, EPB41L1, GPR199P, ENSG00000249740, HMSD, TXNDC15, KRABD4, SENP1, PLCD1, CLCC1, TTLL10, RGS11, RNU7-30P, IZUMO1, BMERB1, EGLN3, FLYWCH2, PSTK, SLC41A2, FMR1, MMD2, ENSG00000281880, FRG1HP, SYCP1, GALE,
EIF5A2, COMMD4, LOC107984948, ENSG00000230992, MIR516B2, GLP1R, TRBV13, ZIC2, TBC1D20, ENSG00000223653, AL450992.1, CEROX1, KANSL1, RPL36, RBM14, UBE4B, ENSG00000235997, MAN1C1, ENSG00000277013, NUP160, LPAR1, CFAP65-AS1, DHCR7, TAF6, KCNJ10,
TNFRSF18, PPP3CA-DT, PPP4R3B-DT, CSGALNACT1, CCDC83, ZNF337, CABP1-DT, HLTF-AS1, VIT, FOXRED2, PTMS, ZC2HC1A, AC026191.1, TWF2, CD55, PLEKHA1, GPR78, COIL, FTCDNL1, MED31, GBA1LP, SPRY2, PPP1R3D, XKR9, PRSS27,
UQCRB-AS1, ENSG00000169084, ZNF32, ATG10, ENSG00000233937, NPHP1, CUX2, CLNS1AP1, GPR156, ENSG00000233313, CHURC1, FIGLA, MEMO1P4, KRT18P55, RABAC1, RGS7, SEC23B, TTLL11, IL23A, PKP3, CSRP2, ALKBH5, ACIN1, IREB2, GPT2,
GCC2, NSFL1C, ADGRL1-AS1, DSCAML1, CAMK2N1, AL359711.2, ENSG00000223804, WAS, BRD10, RSPO2, OLFM1, ZNF830, MYH9-DT, CKAP4, AC087742.1, GSE1, RGCC, SLC25A14, ENSG00000111671, SNAP25, CAD, AP3S1, ARPC1A, TERT, TES,
RASL12, WDR18, RBCK1, SLC5A3, AL355870.1, KCTD5, PTPRO, AP001434.1, PSPH, CNPY2, BLOC1S3, FOXD3-AS1, CELF1, NRP1, NAA40, SIAH2, ARHGAP6, KLHDC8A, ENSG00000227766, TSPAN11, USP13, FAM241B, FCRL3-AS1, PHOSPHO2, SMAP1,
PEF1, WSB2, DPYSL4, ZNF713, F2RL1, VSIG2, TMEM147, ELAPOR2, AC080038.2, ARMH4, BLM, RPL17P21, C6orf120, ABCB6, GFPT2, SLC6A2, PGAP2, ENSG00000232783, AL137026.1, INIP, LRRC56, ENSG00000214347, ZFAND6, PDIK1L, NXN,
NFATC4, USP2-AS1, DCAF15, TOMM70, DEFB115, ENSG00000226972, C17orf67, RPH3A, ENSG00000272663, PAX7, SMKR1, SMAD2, ENSG00000235013, ADORA1, ESPN, SLC7A7, TTC7A, HSP90AB1, ZMAT3, RASGRP1, NKIRAS2, DGKE, GOLGB1, CSTPP1, DPM3,
CPLX1, TMCO4, ARHGEF4-AS1, RNF141, WTAPP1, SSPN-AS1, ENY2, RAVER2, PSMA7, ENSG00000261226, INSIG1-DT, LONRF3, COMMD2, AC121761.2, USP35, UTP15, ZNF892, MMP2, SUGCT, PCGF6, LINC02762, ZFYVE21, MTERF4, UQCC6, LINC01082,
FOSL2, DZIP1L, THBS3, LMBRD2, AC098934.4, DCTN6-DT, VRK3, UNG, MDH1B, FAHD2B, LRTM2, CTDSP1, GABARAP, TIMMDC1, USP49, STN1, ENSG00000188002, ALPL, FRMPD1, ENDOG, MIR3181, ENSG00000232098, RIMS4, TCAF1, SPAST,
UBIAD1, HTR3A, H2AC6, USP38, MPST, UQCRB, KDM5D, PPARGC1B, TMEM123, HJURP, WIPF2, LOC100996660, TMEM170A, AFG2A, TRPS1, MRPL42, MZT1, C2CD4B, MRNIP, TICAM2, SLC4A10, SLC28A2-AS1, RLIG1, SYCE2, VAMP4,
RNF32-DT, TNFRSF10C, HIF1A-AS3, LCN10, VAMP1, MARCHF10, FAM156A, NDUFB3, TCEA2, ZMYND10, ZNF697, DEFB109F, AC004895.1, PCYOX1, NFIB, SCPEP1, ZNF775-AS1, CHKA, ENSG00000264058, ENSG00000260081, RHOV, ENSG00000267905, MAPK9-DT, MPLKIP, SPATA24,
ANAPC16, TMCC1, ENSG00000269547, PCSK5, DIRC3, MYO1F, ENSG00000272734, TRAPPC2B, NECTIN3, WDR48, URI1, MYL9, BRD2, MAP3K7, CTSO, TASOR2, PTGES3, ENSG00000279075, CRTC3-AS1, STAT1, LRRC37B, MSRB1, SERTAD2, SEMA3F, STEAP2,
ZDHHC1, PBX4, MORN3, ENSG00000279781, IFNAR2-IL10RB, TWIST1, PPP2R2A, PRR18, LKAAEAR1, TPSP2, RBM4, TINCR, FSTL3, ENSG00000266950, GPR176-DT, GLUD1P3, ZNF408, KBTBD4, CCDC144NL, LINC01143, LATS1, SNRPD2, SLC9D1, LOC101929538, RAB3IP-DT,
POU2F3, AC104662.2, ENSG00000279504, ARL2-SNX15, SLC30A7, PIAS4, ZC3H7B, ZBTB49, LCEP2, DGAT2-DT, SPNS2, SEMA6A, HCP5, ENSG00000256514, ENSG00000213455, ERV3-1, ENSG00000255093, AUP1, FTLP9, UBE3A, FBXL13, ENSG00000259132, CFAP119, ERCC5, DEGS2,
PPP1R14A, CAMKK2, MIR548AW, CTIF, SIRT2, RNU6-826P, AC147067.1, PCOLCE2, LZTS2, EPHA5-AS1, NR2F2, SLC38A6, ATOH1, SULF1, AL732314.6, ENSG00000259080, LOC100128093, ENSG00000283142, C6orf136, SERTAD3, PXYLP1, ZNF81, GOLGA1, ATOSB, AC090844.2,
FUZ, HAUS5, LINC02202, ENSG00000233902, ENSG00000273432, PGM5, SRPRB, DIRAS2, BHMT, AXIN2, NADK, APTR, NEIL3, C9orf163, CEACAM19, MIR4664, FLII, NDUFA12, MICAL3, SMARCA4, COL4A1, ATP5ME, PDE6D, PANK1, SNX30-DT,
RNVU1-2, GPATCH11, HCN1, ATF1, DYNLT2B, RMST, CUL3, GORASP2, SEPTIN10, MIR1272, FAM149B1, CHRM4, CHCHD2, ENSG00000235010, RBPMS2, LRRC8E, RNU6-988P, RANBP10, ZNF570, LOC105372969, LOC102723971, ENSG00000266933, CYLD, ENKD1, ANO7,
HTR1B, TPPP3, COPS8, ARK2N, ZNHIT2, INPP5A, KLF2-DT, CTDP1-DT, ZNF875, AL161785.3, SH3BP1, PCED1B, COX7A2, ENSG00000273217, TRAF5, ENSG00000226314, FOXL2, ABCB10, CST3, PRKAR1A, SNORA26, RN7SL570P, DGCR2, ACTR10, BMS1P4,
SYMPK, LINC01260, PTPA, EXOC2, SYAP1, ARHGEF11, HSPH1, AL023881.1, SSR2, TCF3, ENSG00000233846, ACSS2, SMAD4, TECR, LINC02280, ENSG00000250017, BMPR1B, ENSG00000249494, DCP2, SRSF5, TEC, GARRE1, EPSTI1, ALKBH6, PDXP-DT,
CNBP, FASTKD5, AC009126.1, RHEB, LOC124902108, DUSP16, AC007993.2, MAN1A2, ENSG00000283528, CEP57, BNIP3P9, CSTF2T, PTK2, VPS8, AL132642.1, NECTIN1, ZNF596, LOC124906712, ENSG00000244879, ENSG00000254929, SNORD115-37, RCN3, TM4SF19-AS1, DENND2B, EEF1A1P23,
RPLP1, DZIP3, LOC105372316, DYNC2H1, MAP3K13, JADE2, ME2, KLF14, BLNK, AL049648.1, ANKRD49, CAPN11, AMOT, SLC16A12, PDXDC1, ZC3H4, HES2, RBM22, FBLIM1, ZNF853, VOPP1, TIFA, ACSL4, GFRA2, RPL21P95,
ENSG00000271040, ZZEF1, TXNDC9, ENSG00000171714, TMEM108, ENSG00000246877, DDX19A, DLX2, NUDT4, SAMD5, MYO19, CGRRF1, BCKDHA, BROX, RPS20, ZNF527, SNRK, CIC, MICU2, SH3BP2, QRSL1, ANKRD36B, COA6, UBE2D4, PGM5P3-AS1,
CSNK1G1, PARP16, KCNH8, PCNX4, NT5DC3, SLITRK5, ENSG00000239969, GLS2, LSMEM2, RNASEH1, TSPO, TOP2A, SMC2, ENSG00000267322, NAB1P1, SH3BGRL, ENTPD3-AS1, ECHDC3, DHX37, AQP4, DPYSL5, TRIP4, DTYMK, HERC3, AC008875.1,
THAP7-AS1, TARBP2, MIR432, GOT2P3, ENSG00000257464, MIR3675, STAP2, MYCBPAP, OSBPL7, PMPCA, ZNF730, AC022364.1, AC112495.1, ERCC8, SNORA78, BMP2K, TENM3, PPP3CB, OBSCN, PHF8, INHA, HAUS7, CDH4-AS2, C5orf63, HDAC4,
MIR193A, AC022098.2, ISL2, ZDHHC22, NDUFV1-DT, ENSG00000225521, ASPM, MAST4, VSIG10L, CENPN, ENKUR, LYSMD3, STAM-DT, CCDC112, OAF, CPM, ABCC1, SLC31A1, AL663074.1, OGDH, NMBR, ENSG00000233766, SLC20A2, AC005332.4, BMS1P1,
NBR1, HSPA1A, RNF8, SPEF1, PXMP2, KRTAP5-AS1, IFT88, EFCAB14, CSKMT, WDR26, TPBG, CGB7, BET1, RAMP1, BTG4, FAHD1, NEU3, ENSG00000272762, NFIL3, NEDD8, AC243585.2, NFKB1, DDX41, ZNF816-ZNF321P, ENSG00000249650,
ZNF345, TUBB2B, SMG6, AL359258.2, C14orf93, ERI1, NOVA2, WDR35-DT, DNAJC11, HCG18, CHRNA4, RNPC3-DT, CFAP36, DNAI4, TAT-AS1, FCHO2, ENSG00000269646, MRPS34, IGLV1-47, AKTIP, HSBP1L1, NCBP1, FAM86MP, POLE3, AC011498.1,
SEC14L5, ARL6, IFT22, CCDC28A-AS1, SGSM1, ENSG00000270666, B4GAT1, SNRPC, AC008050.1, TBL1XR1, SLC4A3, ETV3, CSE1L-DT, LRRC58, C16orf86, PAXIP1, ELF1, MBD3, GATA4, DPY19L1, OTUD6B, MRPS17P5, SVIP, CHRDL2, RNU7-79P,
ARFRP1, ENSG00000262099, WDR75, MPZ, MS4A6E, IKBKE, KRR1, TDG, PEDS1-UBE2V1, ENSG00000279711, MARCHF2, TIGD7, NGDN, NBEAL2, STIP1, DNAJC28, NTF3, RORA, EPS8, PYY2, ARHGAP32, SLC27A1, Z82214.1, PPIAP75, USP20,
MIR6089, SEMA4A, BLMH, ENSG00000277311, XYLT2, ZNF583, HIVEP3, FOXP2, PRICKLE1, UPP2, AL451007.2, TXLNA, CYP2R1, RPL23AP61, ENSG00000267278, GPM6A, MAGI2-AS3, DNAI1, MYO15B, TAF1B, UBTF, AQP3, ST3GAL5, AL138760.1, E2F4,
KCNJ5, SCAMP3, ENSG00000260342, SEC22C, TMEM80, IL1RAPL2, ENSG00000278013, ELOVL4, ZNF304, ZSCAN16-AS1, USP22, VIPR2, LINC01721, PTPRS, MOSMO, HTR3C, WDR37, MBLAC2, SELENOI, PDE5A, NDUFA3, IMPA1, AC093702.1, ARHGEF10, FANCG,
ZNF232, AMH, ZNF585B, SAXO6, BCAM, TMEM126A, SH3GL3, SVIL, POR, MSI2, LINC00954, GGT7, PPM1J, ENSG00000236355, ZBTB42, HNF4A, ZNF800, GTPBP8, NAPEPLD, CTCFL, GGPS1, PDS5A, FNDC4, SGCB, TSPAN33,
KCNT1, AC005393.1, STUB1-DT, IFT54, GPBP1L1, ANKRD13B, UGP2, RILPL1, LAMA2, RASGRF2, HNRNPR, DACT3-AS1, NR6A1, ITPR3, CACNG8, VBP1, RAN, FHL1P1, TRPC7, ZNF468, ENSG00000250767, PTK7, AP001107.5, AC026471.4, EGLN2,
APBA3, PEX2, RNF144B, TPRA1, RN7SKP143, FLI1, LOC100129434, LINC00160, RALBP1, LINS1, INTS11, C12orf75, PTBP1, PLA2R1, GANC, ENSG00000254943, PATL1, SLC2A6, CTNNBL1, IL17RB, LINC01876, ENSG00000279068, CDC37, FCRL6, CTCF,
TRIM16, GJB3, NPHS1, MRPL14, AL627171.1, CDAN1, IBTK, FBXO4, MIRLET7I, SLC19A3, PNRC1-DT, YBX3, TBXT, AC087752.3, CFAP410, AL161937.1, GART, PRR15L, LRRTM4, ALS2CL, MIA3, PRELID3A, TP53INP1, ATG16L2, ID2-AS1,
PSMD14, SMIM12, DGKK, HABP4, ANKHD1, TRIM3, CNOT6L, SLC50A1, LINC00391, UBE2J2, FARSA, DOCK9, EFHD2, DUT-AS1, TEK, RFC3, SLC25A12, IFT172, MIR124-2HG, ST14, MIR302D, LEMD1, POU3F2, ENSG00000230415, TRMT10C,
EHBP1-AS1, EIF2AK1, GTF2F1, TBC1D1, AGPS, ZFP3, LOC100289230, SLC25A1, PRXL2B, EPOR, RMC1, IGKV6D-41, ATP5MG, DGUOK, CTTNBP2, DEGS1, LLPH, KIF26B, ZNF672, ARF3, ENSG00000259609, ADK, ZNF174, ENSG00000231584, CASK,
NEBL, AP5B1, XCR1, AC007405.2, ZNF180, YTHDC1, TICRR, SRP9, LRRC8D, SRGAP2, EDEM2, WIPI2, ABHD16A, GCC2-AS1, PDP1, RARA, MRPL30, EFL1, ETV1, IK, ZPR1, NAA20, AC009831.1, PLEKHH3, ROBO3,
GATA3, SNX22, LIPE, RFFL, NVL, TMEM127, TBC1D2, DYRK3, ENSG00000223475, TMEM187, LDLR, CCDC82, AC092117.1, TACC1, DCPH1, MANBA, PPP2R1A, RPS6KC1, OMA1, CCDC134, LHX4, EML5, FDFT1, VRTN, L3MBTL4,
IL4R, EIF5A, SLC16A9, ENSG00000274702, MOCOS, LOXL4, CENPA, XRCC6, S100A14, CCDC198, NFKBIA, PICART1, C2orf68, PACRGL, CORO7, PISD, PAPLN, EIF4E1B, AAMDC, RPS12P6, ANKRD52, RECQL4, FBXO32, CYP26A1, GYG2,
CPSF4, BAG6, TAF4, RAB12, ABCC9, RNVU1-3, GFM2, EIF2S2, SURF4, CBR4, LINC01833, ERP44, GNB3, USP36, C6orf58, LOC124904631, ZBTB21, RN7SL147P, RPS26P48, L2HGDH, GPR176, KCNIP2-AS1, ATP6V0A1, OARD1, GFM1,
Z96074.1, H2BC26, AC000035.1, KANK1, MSANTD2-AS1, CYTH1, RIIAD1, TRABD, YOD1, EFNA1, STX4, UBE3D, EZH2, GPR50, TMEM132C, ALOX12P2, ADAMTS19, ENSG00000243225, DCAF10, SMG9, LMBR1, RASSF7, SESN3, PALS2, BLVRB,
MED27, MINAR1, MACF1, ELF3, DDR1, ANKLE2, ENSG00000282199, WDR11-DT, SPC25, CCNG2, ZIC1, EIF4G3, RPS16, THUMPD3, KCNH4, TNFSF13B, CREB3, USP45, EVA1A, TGFB1I1, EPG5, HORMAD2-AS1, H3-3B, NUFIP1, ZNF76,
AC048341.2, GRP, PCDHA2, AAGAB, ENSG00000253603, C4orf33, HIPK1-AS1, PRDM14, ENSG00000261419, REM1, ENSG00000198211, CLK4, PRR14, PJVK, FAM76A, AC073896.4, CROCCP3, DCUN1D2, MCM8, ZNF594, STXBP1, ZNF205, POP5, EBF1, P2RX5-TAX1BP3,
AC027449.1, LRRC4B, AC100827.4, ENSG00000261220, ENSG00000270562, C8orf48, RAB27A, ZNF829, ENSG00000279901, COX16, PRR36, AL160411.1, NIFK, SLC8A2, NTAQ1, RAET1E-AS1, ENSG00000257921, PROX1-AS1, MLH1, SLC43A3, ENSG00000229590, LINC01783, BMPER, PSMD3, SWAP70,
PDCD6IPP2, ABHD15, LAYN, MPHOSPH8, AC002480.2, CTDNEP1, SMNDC1, TRIM62, URGCP, ENSG00000250039, FIBCD1, IDH3G, SDR39U1, MAPK13, PRRC2C, TRAF3IP2-AS1, CREG1, SDHAP4, LINC00862, CPD, GTF2E1, ZC3HC1, EXOC3, LINC00937, SNORD42B,
SLFN5, CABP7, CAMLG, LINC01359, LSS, MSANTD2, TCP11L1, HFE, RCN1, MCM8-AS1, SHE, HNRNPD, AP001160.3, CCDC97, FBN1, TTC8, BRAP, STAU1, GLT8D2, SEMA4B, PRDM8, LCMT1, CEP70, MAP2K1, RIPOR2,
AC018730.1, ENSG00000254554, MIR7153, ATP5MK, ENSG00000235084, ARF4, MBTD1, WT1-AS, XPNPEP1, C15orf61, CEBPZ, HDGFL3, Z99943.1, INAFM1, BEND6, INKA1, SGSH, ARID2, ENSG00000261215, ENSG00000273004, IRF2BP1, TNFRSF14, COLCA1, AC015813.4, METTL8,
MRPS31P5, TMEM170B, RAP1GAP2, WDR33, FAM229B, HPF1, LINC00642, PHF12, MRPS9-AS1, ROR1, ENSG00000279363, NOL12, CAPN10-DT, FBXL5, CDCA8, PPP1R1C, EIF3E, NAA15, KIDINS220, TGFBR3, ERRFI1, CCNJL, PYDC1, ENSG00000271741, LINC01117,
ENSG00000279296, NFE2L3, SCRT2, ENSG00000261595, SH2B2, KCND3, COPE, HAGHL, ANAPC15, RBM47, KRT222, POMC, METTL22, MYPOP, ATG16L1, SKA1, RBM15B, IMMT, AOPEP, SEPTIN7P2, ANKRD36C, INSYN1, SKA3, B4GALT2, ENSG00000278993,
HSDL1, TMC5, TMEM64, ETFA, CENPV, ANAPC1, TTC39A, MIR100HG, ENSG00000256725, PRANCR, RCAN2, ENSG00000260729, CYTL1, LOC105372430, HAS2-AS1, OLIG2, SP3, CPNE1, DAAM1, SYNGAP1, PRKAG2, PPRC1, ECI2-DT, DPEP1, ENSG00000253552,
GPANK1, FAM3B, PDPK1, PCF11, ZNF718, CCDC122, CTNNAL1, ENSG00000259316, TTLL4, ITPKC, UQCC3, LOC105371899, AP1S2, LRP12, PTGER4, SCNN1A, BLOC1S2, RGS9, CCDC177, ENSG00000232185, SGK1, ZFP91, MAL2, CPED1, FANCI,
BRPF1, TUBA4A, ANAPC13, CNMD, ZNF318, MIR4259, GSTM5, AK6, LGMN, ALCAM, ZNF12, MAN1B1-DT, MAGEA11, ADSL, RASSF6, ZNF454, NDUFA11, DCAF16, DNAJC18, CDCA3, ARFGAP1, HTD2, LRRC38, PARP9, ENSG00000282097,
NUP214, CKAP2-DT, ENSG00000259353, KBTBD7, CACNA1G-AS1, PPIG, DPF2, AP001269.4, ZYX, PSMD5, CIRSR, GRB14, BMF, GALNT9, DIRAS1, SLC19A1, MIS12, PSME3IP1, SCO2, EFCAB13, ENSG00000261459, KLHL9, CPSF3, IDH1, LITAF,
ENSG00000261431, PEX26, FCSK, CDH11, IRAK1BP1, ANAPC5, RPL9, GLRX3, DLG1-AS1, ERN2, OCLN, RBM3, ZNF518B, ENSG00000203435, MTR, KMT2C, SURF6, BCL9, RHNO1, MFF-DT, FMR1-AS1, SEC1P, MFNG, RC3H1-DT, SCLY,
ENSG00000257052, KTN1, SLCO3A1, NPY2R, AC015849.2, HYAL3, PDE4C, ENSG00000264589, DDX19B, CNTNAP3B, CEMIP, BAIAP3, SEPTIN5, FBXO31, PAOX, FAM161B, ARHGAP29, UQCRC2, EIF3G, TMEM107, ARX, ACSS3, ENSG00000237436, IARS1, CACNA1H,
ZDHHC4, SCUBE1-AS1, CXCR4, NRN1, PLEKHG2, ECI2, SOCS5, MFHAS1, C9orf85, IDUA, SLC16A10, ENSG00000226756, MAN2B1, TOR3A, VCF1, NDUFC1, ENSG00000267952, HELZ2, DZANK1, FAIM, ZNF605, AKAP10, CBX8, EYA3, LMX1A,
PHLDA1, DCTN6, GNAI2, NEK11, RNF183, PDZPH1P, AC012508.1, AP000640.1, CCDC71L, ENSG00000248511, SDHA, POLR2E, NEMP2-DT, WDR7, EXOSC6, RPAP3, ADAMTS12, BLZF1, LYNX1, ZNF607, CFTR, MYG1, CEMIP2, TSN, ARHGAP33,
DEPDC7, AAAS, FBF1, COL23A1, KSR1, ART3, PIK3C2B, TRBJ2-6, IRX5, AGFG1, ENSG00000243501, SEC23IP, CXCL1, AP001453.1, PKD1, PRTG, TIMELESS, ZNF582-DT, MPC1, CCDC146, SPAG5, HEATR5B, TRIB2, SPINDOC, PPFIBP2,
TPR, ENSG00000254670, TOP1, NFATC3, AC007879.2, BCAS3, LNX2, BPIFA3, TDRD12, SLC25A38, GPR26, ARTN, DIPK1A, HVCN1, STK24, HTRA1, ZNF2, ENSG00000275011, LOC105377155, CNKSR1, DGKI, NDUFAF2, ATP6V0B, CDKN2B-AS1, HBS1L,
AC091965.1, MRFAP1L2, SEMA7A, ENSG00000181135, TRAIP, RTN4IP1, LINC00472, ENSG00000235501, C8G, MIR4794, LMTK1, INO80B-WBP1, PRELID3BP5, TMEM138, MBD5, TBC1D14, UBE2Z, ZNF276, PCNA, NR1I2, BCAS4, LINC01410, RPS18, PKIA, ENSG00000236751,
MZT2A, PSMB9, UAP1L1, OSBPL6, HCRTR1, LIN9, POGK, MED9, PLEKHJ1, PTP4A2, AC010280.1, RBM33-DT, AC069185.1, PPP1R12C, ASB13, TIAM1, WDR6, FGFR3, SRCIN1, FAM168B, AC079834.2, MAP3K12, SSTR2, ATP6V1A, RAVER1,
PDXDC2P, AL731555.1, SPINK2, AC137590.2, ENSG00000252211, CDC42, KRT73-AS1, DOCK1, CHCHD10, HLA-A, CFAP47, PLEKHA7, RPS21, TCFL5, UBE2L3, RNF213, SOBP, PDE2A, C1QBP, DDX42, MMP25, FBXL16, MAP3K4-AS1, SYT14, ACP2,
LSM4, CIB2, LPAR6, EEF1A1, TUBA1A, DOCK11, MCPH1, MRPS28, TP53INP2, SPATS2L, MEF2C-AS2, EMG1, PDIA5, LCTL, NTAN1, FBXL17, SF1, LOC101927495, STARD6, NSMF, ANO2, TSPAN9, KCND2, TREX1, DNAH9,
ENSG00000234690, INTS13, CMPK2, AL133372.2, ZHX3, PTX4, FAAP24, AC005759.1, ABHD4, SHB, MIR3153, MCFD2, COPA, C19orf44, ATG4C, ZCRB1, ZNF668, LTBR, CLSTN3, ZNF783, ENSG00000265818, DUS1L, GABRB3, CDS1, LINC00240,
NBPF3, AC096586.1, SNHG16, PSMB5, ATG5, IL6ST, U2AF2, TPD52L1, ENSG00000260657, HEYL, ABHD14A-ACY1, SRRM3, ENSG00000263482, ENSG00000226200, NR3C1, MTA1, MIR124-3, C1orf198, MCOLN2, DCAF1, C17orf114, MPZL3, LMX1B-DT, AC008808.1, ARAF,
AC135048.3, YIPF4, MXRA5, KRT18, LRP3, GRAMD1B, AP001116.1, TEDC1, PFKM, APOC1, RHOB, FANCA, G6PD, ZNF732, ENSG00000223478, BTN3A2, CDK5, OPRL1, TMEM135, COQ10B, RPS4XP16, ENSG00000255182, AC091493.1, DPY19L2P2, SELENON,
ZNF586, EID2B, GLTP, FRA10AC1, ENSG00000265888, PIN1-DT, DPYSL3, CCNL2, SLC35A5, DHRS12, ENSG00000226747, SETD4, ERI2, LZTFL1, IL10RA, FAM110A, PPP2R5B, PENK-AS1, HMGXB4, PACS1, NAT10, BCCIP, RDH13, ENSG00000269403, REV1,
PIP4K2B, AC026620.1, ESR1, VIRMA-DT, COQ4, LHX2, FAM204A, RARS2, ENSG00000176654, ABLIM2, RORB, FAM227A, ACAT1, NCKAP1L, PEX6, FADS3, NGLY1, C9orf47, ITFG2-AS1, PORCN, KCNH3, POLD2, LINC01018, BCRP2, IQSEC3P2,
TBC1D4, PLXNC1, ENSG00000249421, DPY19L4, AL392083.1, GTF3C2, ENSG00000197943, STAB1, LOC401913, AC083843.2, ASPH, ENSG00000196741, SLC7A14, H4C1, TBC1D9B, PRCD, RAP1GAP, ZNF324, FGF18, ENTPD7, AC034236.3, OAZ1, ZNF232-AS1, FSAF1, SLC2A14,
FBXL20, IDE, PPP1R3G, ZNF606-AS1, KLHL21, TESK1, ARPP19, TXNL4B, ENSG00000267121, AC006148.1, ZBTB16, HARS2, MYL12A, CD74, TMOD1, DUSP11, BBX, CDC40, LOC112268411, MKRN1, ZNF700, VASH1, OSTF1, ELMO3, LCA5,
STK17B, MDK, HCFC1, FER1L5, DNAJA4-DT, TMEM43, TRBJ2-4, AC027601.3, ENSG00000263917, AC108142.1, ZNF8-DT, CERS6, ACP6, MRAP2, SLC30A5, CDO1, SHROOM1, TRBV9, H2AC13, ENSG00000259943, TMEM44, UROS, AC113189.1, IL15RA, PLGRKT,
MARF1, INPP5K, MPND, TRCR1, NYAP2, CHML, RAPH1, HP1BP3, PEBP4, CFDP1, LMO4, GRIN3B, NDRG2, ZNF440, LOC124900375, TMCC2, DNAJC30, ZNF407, AGO4, RPUSD2, HNRNPM, PRKCA, DUSP6, BEND4, RNU2-37P,
TTC6, PAFAH1B3, TTYH1, MMADHC, ASGR1, TM6SF2, KLHL22, FBXL3, ENSG00000164053, ZNF112, TRHDE, TPCN1, JAKMIP2, ATG101, RTN4R, ZNF14, ENSG00000272657, PLAC9, ENSG00000245468, LINC02226, DDRGK1, EDRF1-DT, AC010205.1, SAMD12, CAMTA1,
KIF1B, CXXC4-AS1, CLK3, SEPTIN1, COPRS, PAX1, CEACAM1, TMEM214, LOC105370993, RSPH1-DT, MGST3, ANKRD46, YLPM1, PTBP3, NAV3, ZNF568, WNT11, MSTO1, AC131235.3, ENSG00000260285, TRGV7, WDFY3, SPINT2, AKNAD1, AHI1-DT,
CCND3, OSGEPL1-AS1, SNX6, EFHC2, AC027682.5, ARHGAP5, ALG1L9P, ANKUB1, BNIP3L, KLF10, ZFP1, HARBI1, AMPD2, PHF5A, CREM, SLC6A3, SERPINB6, DAXX, TMEM101, ENSG00000267282, ENSG00000250432, CEP164, AP5S1, PMVK, MRPS21,
ZMYND11, ENSG00000230400, ORMDL1P1, ZNF90, PDPR, AGBL3, LOC105371062, RIMKLA, PKP4, CGREF1, EIF4EBP1, IL1RAP, SMAD1, LRIG2, TMED5, MXD3, SELENBP1, EFR3A, TOR1B, PABPC5, CALB2, OTOG, SF3A2, CHD6, SDR16C5,
HMGN2, ISLR2-AS1, ATP2B1, SH3BGR, ZFYVE19, TXLNGY, RNU2-64P, SMAGP, SHF, ARMC8, CIMIP5, AKAP19, CEP20, RSPO4, NBPF15, NMRK1, C2CD5, CR1L, METRNL, SFT2D2, SCAMP5, KIF3C, ENSG00000226767, UTP25, TCERG1L,
RAB38, ZNF321P, MIF4GD, FLYWCH1, OSBPL9, TATDN1, DDX10, NPTN, DHCR7-DT, NBR2, IMPA2, LOC100288637, KLHDC3, XNDC1N, ZNF746, GAS7, PPFIBP1, SLC10A3, ENSG00000268784, SDHB, ORC3, MTPAP, TULP1, AL451085.1, FAM32A,
LIMA1, LIMK1, APC2, SYNRG, KLK8, RNF130, SGTA, EXTL3, PKIG, P4HTM, SYT10, PDE3A, PROKR1, ENSG00000226054, TOMM6, GNAZ, LIPT1, FKTN, ERICH6-AS1, CBLL1, ZSCAN18, PRMT1, MIR4453HG, FARS2, SLC7A3,
CAB39, ZC3H10, MED1, CAPN14, AL353052.2, ENSG00000260537, CUL4A, ZNF587, POLA2, RAB33A, STX5, LMCD1, BAG3, IGFBP1, WBP11, ZSWIM8, DTX1, ELF2, SLC17A7, PRKG1, RADIL, ANKH, LINC00933, PRRX2, PHB1,
MED29, ENSG00000232104, TKT, AC121757.1, MITD1, ENSG00000272721, CEP112, ENSG00000278966, TPRG1L, PSMA3, C9orf72, SHISA7, ZC3H12A, CABIN1, FLJ16779, ENSG00000279437, COMMD3-BMI1, SLC60A2-DT, LMF1, TCF7L1, IGFBP2, ENSG00000273628, AURKAIP1, NOL6, GAREM2,
RASSF4, PKD1P6, MBNL3, KIF1A, ZER1, ABITRAM, LINC02418, CLDND1, CTXND1, TMEM143, ENSG00000213204, SNW1, TSPAN14, NFKBIB, TMEM220, FNDC3A, SLC51A, ENSG00000277830, TWNK, UBE2O, BOLA2B, ACTR5, SLC41A3-AS1, CHPF2, ENSG00000276397,
KLHDC10, CARMIL2, LINC00886, CDKN2C, SYP, GHRHR, SPATS2, ZFP82, AL355075.4, UBXN6, RTN1, ASNS, ENSG00000262539, CCDC148, RAB3C, RNH1, TUBB4B, DCTN1, LHFPL2, ENSG00000255254, SGMS2, AK2, TMEM97, MIS18A, SYNGR1,
AC110285.5, NEMP1, C2CD2L, ATP2A2, TMEM94, NOS1AP, DIO3OS, TNFSF12-TNFSF13, ABCA4, USO1, LOC100128833, AC022034.3, UBTD2, ENSG00000249996, ELP2, HOXA13, COPS8-DT, ZNF521, TEX264, GATA3-AS1, POLR2L, GRIP1, PGLS-DT, ZNF789, TBC1D32,
GALNT7-DT, KLHL26, H4C3, ZNF260, ENSG00000230306, INTS6, ENSG00000218586, AP2A1, FGF11, RAB3D, CNEP1R1, PDZK1, NRROS, LRRC61, YWHAG, ING1, KALRN, CD9, RBPJ, NPIPB2, LRRC75A, AC010997.2, CORO1A, MITF, MIR1470,
FOXP4-AS1, ENSG00000270177, INTS3, CFAP65, GPRIN2, BST1, SUPT20H, ENSG00000199786, ARL5AP3, KCTD12, MIR762HG, FBLN5, IRAK3, IGFBP3, C9, ENSG00000260123, PELP1-DT, AC011483.1, PCBP1-AS1, AL049597.2, TECPR1, CHRAC1, ENSG00000261420, STK11, AC135178.4,
UTP11, ENSG00000237863, CHD1, PHKB, PIP5K1B, BRINP1, GSTCD, FGF10-AS1, PIF1, RHEBL1, AL121578.3, SLC35A1, NCAM1-AS2, SCN3B, KIAA1143, WIF1, RASA3, HDIP1, AP001432.1, ENSG00000278404, ENSG00000279259, STX18-AS1, RBM4B, KBTBD11-AS1, C10orf88,
TUSC2, AL356019.1, MYL5, RNFT2, AC018866.1, RPN2, EPDR1, CEP78, SNAPC3, RAB11A, MADD, DDC-AS1, SGCE, TEFM, WIZ, CCDC30, AC068473.5, MGME1, MSMP, ENSG00000262481, IQCC, BDKRB2, BIRC6, AL035427.1, PRPF6,
IFIT5, LMNA, AC006157.1, UCKL1, ENSG00000279641, RPA1, NRIP1, CEBPA, OST4, PTENP1, NUP88, CLCN6, ANAPC11, LRRC8C-DT, LPGAT1-AS1, ZNF865, TMEM186, ENSG00000272994, PAX2, PRDM15, GRHL2-DT, SLC12A2, SLC66A1LP, CUL2, HRH1,
GABBR2, TMX2-CTNND1, ENSG00000272139, TTC39C, EXPH5, RBM20, LINC02723, PGP, KBTBD8, GBF1, ENSG00000233871, INTS10, NELL2, ZBTB22, NAB2, ZNF814, SERPINE2, AP3B2, PNPLA8, CDHR2, MIR449C, ENSG00000254762, PIP4P2, PDCD6, ADAR,
SH3GLB1, RABL6, NMT1, NOP53, GSTM1, LSAMP, BTBD7, POLR3F, CHN1, RNASET2, GLT8D1, TRIM39, CACNG7, VEGFB, Z82244.2, SLC1A3, NBPF1, ENSG00000203804, ENSG00000233797, MIR3180-5, RNF34, FXR1, ENSG00000263020, WASHC2FP, TRMT112,
ENSG00000249679, JMJD1C, AIFM2, ARFGAP3, GYG2P1, PNPLA1, MAP2K6, RAP2A, SLC9A9-AS1, NEURL3, ZNF696, PIEZO2, BCAR1, IQCH, TLX1NB, FBXO34-AS1, AC040914.1, CEP131, DHX8, TBX20, ENSG00000273345, UQCRH, FLRT2-AS1, IQCK, ENSG00000204709,
ARL16, CCNT2, PPFIA3, UFL1, COX6A1, TEF, HSD17B1, ENSG00000188086, RTL8C, ACVR2B, ENSG00000258017, LYRM4, RDM1, UBL7-DT, ENSG00000234685, RAB27B, ENSG00000251445, LOC107986277, APC, ASB18, GLIS3, SON, ENSG00000274760, ENSG00000235510, SIDT2,
STARD3NL, NECAB1, CREBBP, SNAI2, HYKK, ENSG00000215067, CILP2, OTOP2, CORO2B, SLC24A1, ENSG00000260282, CSNK1E, ENSG00000270604, C17orf100, CCNC, SSR3, MYL11, SPTB, POLDIP3, NUTM1, ANGPT4, REEP4, GPR37L1, TMEM161B, PRR3,
TMEM185B, ZMIZ1, AC097724.1, FTSJ1, PIN4, GJA5, ACKR2, AC012485.1, PTPRJ, GOLIM4, BBIP1, PHOX2A, CAPN5, CENPX, PDE4B, ARK2C, FA2H, ENSG00000272741, PDE6B, NBDY, CCDC110, TNN, COX11, FOXF2, ASCL5,
SRPRA, PTGES2, HYI-AS1, LOC124900516, EIF4E2, GLRA3, SPRED3, FAM3C, TAPT1-AS1, FPGS, ENSG00000260678, LINC01229, ENSG00000203709, PPP1R3E, PIGM, LINC01266, INKA2, ARHGEF2-AS2, ENSG00000271357, SLC38A9, MCM4, NTNG2, IFNG, AC074032.1, CDK11A,
DLGAP4, MOCS2, ADAMTSL5, EPHA2, KLHL35, ENSG00000276609, CDC42BPA, TMC5-AS1, TMEM192, TSPOAP1-AS1, SYTL2, ZDHHC9, RASAL2, ADGRL2, NFS1, SETD9, CLPSL2, KLC3, SUSD5, TRAPPC2L, RTN4, BCAR3, RNVU1-31, PIBF1, KCNJ2

Factor: KDM4A (lysine demethylase 4A)
